Transcription factor: ZNF614 (zinc finger protein 614)
Species: Homo sapiens
Database: ChEA3 tissue library, skin
Content: genes co-expressed with the factor in samples of this tissue

Co-expressed genes (300):
CR1L, LAP3P1, NANOGP5, WDHD1, CTD-2342I9.1, CALHM1, CDH6, RAD54B, FNTAP2, RP11-460I13.6, AC073415.2, MIS18BP1, MTBP, TUBB4BP1, BCRP5, SP4, E2F5, RP11-326C3.16, EIF1AX, PGAM1P11, AE000658.30, OTUD6B, VPS26AP1, ARL2BPP3, ZNF649,
RP11-1007J8.1, ZFP82, RP11-231P20.5, PRKAR2B, ABCE1, TRIM36, HELLS, G3BP1, DSCC1, AC133551.1, RP11-332G1.1, PPIL1, GPR160, BTF3L4, TP53TG3F, E2F6P1, MRPL42, ZNF234, CNOT7, SRSF3, PPP4R2, COMMD2, CCDC43, CTD-2562G15.2, HAT1,
POLI, SINHCAF, GULP1, ZC3H14, POLR3G, TUNAR, KBTBD8, GIN1, MOB4, PIGA, C2orf69, MATR3, ZNF678, AL772307.1, USP37, RBM12, PPP2R1B, RBM27, QRSL1P3, DNA2, KCNAB1, TYW5, AASS, NAP1L1, SLC30A6,
DCP2, AZIN1, STRBP, VN1R46P, RCBTB1, ZFP42, G3BP2, RP11-1070A24.1, ZCCHC7, HAUS6, AC109631.1, VRK1, NPM1, CARNMT1, USP46, GRSF1, LRRC40, NUDCD1, CCNJ, WDR36, BTF3P6, LARP7, SMARCAD1, TRBJ2-2, TMTC3,
LYPLA1, UGP2, JADE1, ZNF566, ZNF850, TFAM, RPL13AP17, DCK, GAPDHP42, ZNF681, APELA, ZNF121, NOL11, STK26, MARK3P3, RPL26P9, HESX1, SRFBP1, DPPA4, PIP4P2, PRDM14, ORC2, ESCO2, GEN1, CSTF3,
NANOG, WDR43, SMARCA5, CEBPZ, NFYB, BMPR1A, PSIP1, RP11-382A20.3, ERI1, MIX23, CHORDC1, G2E3, TRBJ2-1, IPO11, RP11-175P13.3, PCDH11X, KIF11, CTTNBP2, N4BP2, USP44, AC009474.1, ZNF529, SPIN1, JAKMIP2, RASL11B,
NUP155, LIN28B, SEPHS1, NSL1, RP11-1029F8.1, DCAF17, NUP160, CISD2, NAP1L3, CRYZ, DNAJA2, RP11-132J14.3, MSH6, DAZL, RP11-340E6.1, CPSF2, SUMO2, HMGN1P10, AC023491.2, TMEM170A, CLK4, RP11-751K21.1, RP11-344N17.9, TMX1, ZSCAN2,
ZNF714, RP13-977J11.5, SCML2, KLKB1, CCNA2, DIMT1, DNAJB14, RP5-1049G16.4, ZNF525, ZNF879, RFC3, ZNF813, RP11-365D23.2, WDR3, TET1, RPS6KA6, MSH2, RP5-874C20.8, VASH2, CSNK1G3, LRAT, MTND2P17, C1orf52, SRSF7, EEF1AKMT2,
TCERG1, TAFA4, MTND4P33, KLHL23, LIN28A, GABRB3, RNF168, PTGES3P4, PRRC1, CD2AP, ZNF507, RAB3GAP2, CENPI, EIF3M, PPAT, CPSF3, TDRP, AHCTF1, LIN54, CRIP3, CRIPTO, CRYGEP, YEATS4, NCBP1, TERF1,
ZNF253, MAP3K7, ARL6IP6, SELENOT, RPL39L, ZBTB6, PHF6, H1-6, TPP2, AC012671.2, BNIP3P9, ZNF626, VBP1, RP11-111F5.2, NUP107, LHFPL1, ZNF92, REST, SALL4, RP11-350E12.5, DNAJC19P6, CTAGE1, SET, RP11-576N17.4, IMPACT,
AC010240.3, PCDHGA8, EXOSC9, GTF2H2, EML4, PRIM1, ZNF551, SPATA46, KCTD6, ZNF738, ABHD18, TMEM126B, NAP1L2, RPL12P29, PAQR3, IL17RD, KRR1, HOMER1, XRCC5, NAA25, ZNF790, RLIG1, NUP54, HNRNPH1, VRTN,
RNF2, SAAL1, GDI2, ETAA1, MAK16, SUDS3, HMGN3, CNTNAP2, SMIM15, SRP9, IGF2BP3, EIF4E, RP5-1155K23.4, PAWR, CLDN20, PIPOX, TRIM71, MTND4P22, ADD2, PKIA, MRPS31P5, ZNF90, OTX2, CECR2, ACVR2B
